# child

Organism: Homo sapiens
Source: Harmonizome dataset GeneRIF Biological Term Annotations
Set type: biological term
Association: gene-biological term associations from literature-supported statements describing functions of genes
Measurement: association by literature curation

Genes (144):
- BDNF (brain derived neurotrophic factor)
- NPPB (natriuretic peptide B)
- GSTP1 (glutathione S-transferase pi 1)
- KCNJ11 (potassium inwardly rectifying channel subfamily J member 11)
- APOH (apolipoprotein H)
- USP42 (ubiquitin specific peptidase 42)
- COMT (catechol-O-methyltransferase)
- MAOA (monoamine oxidase A)
- ABCC8 (ATP binding cassette subfamily C member 8)
- SCN2A (sodium voltage-gated channel alpha subunit 2)
- PEX10 (peroxisomal biogenesis factor 10)
- MSX1 (msh homeobox 1)
- MITF (melanocyte inducing transcription factor)
- NOS2 (nitric oxide synthase 2)
- MBL2 (mannose binding lectin 2)
- SFTPC (surfactant protein C)
- HPRT1 (hypoxanthine phosphoribosyltransferase 1)
- ORM2 (orosomucoid 2)
- EGR3 (early growth response 3)
- CCR5 (C-C motif chemokine receptor 5)
- TF (transferrin)
- CBS (cystathionine beta-synthase)
- HNF1A (HNF1 homeobox A)
- NPHS2 (NPHS2 stomatin family member, podocin)
- CFTR (CF transmembrane conductance regulator)
- TPO (thyroid peroxidase)
- ADCYAP1R1 (ADCYAP receptor type I)
- ABL1 (ABL proto-oncogene 1, non-receptor tyrosine kinase)
- FTO (FTO alpha-ketoglutarate dependent dioxygenase)
- IGF2 (insulin like growth factor 2)
- IVD (isovaleryl-CoA dehydrogenase)
- MYBPC3 (myosin binding protein C3)
- CRHR1 (corticotropin releasing hormone receptor 1)
- TP53 (tumor protein p53)
- RHD (Rh blood group D antigen)
- APC (APC regulator of Wnt signaling pathway)
- ADIPOQ (adiponectin, C1Q and collagen domain containing)
- GFAP (glial fibrillary acidic protein)
- DRD4 (dopamine receptor D4)
- ARX (aristaless related homeobox)
- CHRNA4 (cholinergic receptor nicotinic alpha 4 subunit)
- IFNL3 (interferon lambda 3)
- SLITRK1 (SLIT and NTRK like family member 1)
- S100B (S100 calcium binding protein B)
- PON1 (paraoxonase 1)
- PAX3 (paired box 3)
- ATL1 (atlastin GTPase 1)
- GJB2 (gap junction protein beta 2)
- MTHFD1 (methylenetetrahydrofolate dehydrogenase, cyclohydrolase and formyltetrahydrofolate synthetase 1)
- SIM1 (SIM bHLH transcription factor 1)
- PRODH (proline dehydrogenase 1)
- RB1 (RB transcriptional corepressor 1)
- VDR (vitamin D receptor)
- FGFR2 (fibroblast growth factor receptor 2)
- MPL (MPL proto-oncogene, thrombopoietin receptor)
- GSTM1 (glutathione S-transferase mu 1)
- GCH1 (GTP cyclohydrolase 1)
- SCN1A (sodium voltage-gated channel alpha subunit 1)
- KMT2A (lysine methyltransferase 2A)
- REN (renin)
- SMARCAL1 (SNF2 related chromatin remodeling annealing helicase 1)
- FGF23 (fibroblast growth factor 23)
- RET (ret proto-oncogene)
- CASQ2 (calsequestrin 2)
- STIM1 (stromal interaction molecule 1)
- MUC1 (mucin 1, cell surface associated)
- XCE (X chromosome controlling element)
- FXN (frataxin)
- EXT1 (exostosin glycosyltransferase 1)
- MTHFR (methylenetetrahydrofolate reductase)
- FADS2 (fatty acid desaturase 2)
- C3 (complement C3)
- FADS1 (fatty acid desaturase 1)
- CD14 (CD14 molecule)
- CLU (clusterin)
- CYP27A1 (cytochrome P450 family 27 subfamily A member 1)
- DNMT3B (DNA methyltransferase 3 beta)
- CBL (Cbl proto-oncogene)
- NR3C1 (nuclear receptor subfamily 3 group C member 1)
- CACNA1A (calcium voltage-gated channel subunit alpha1 A)
- GAD1 (glutamate decarboxylase 1)
- LPIN1 (lipin 1)
- HBB (hemoglobin subunit beta)
- NSDHL (NAD(P) dependent 3-beta-hydroxysteroid dehydrogenase NSDHL)
- EVC2 (EvC ciliary complex subunit 2)
- STK11 (serine/threonine kinase 11)
- LRPPRC (leucine rich pentatricopeptide repeat containing)
- FOXP2 (forkhead box P2)
- FMR1 (fragile X messenger ribonucleoprotein 1)
- CCR4 (C-C motif chemokine receptor 4)
- AVPR1B (arginine vasopressin receptor 1B)
- TUBA1A (tubulin alpha 1a)
- ENG (endoglin)
- DSE (dermatan sulfate epimerase)
- MTR (5-methyltetrahydrofolate-homocysteine methyltransferase)
- SHH (sonic hedgehog signaling molecule)
- CYP1A1 (cytochrome P450 family 1 subfamily A member 1)
- UBE3A (ubiquitin protein ligase E3A)
- FKBP5 (FKBP prolyl isomerase 5)
- TPH2 (tryptophan hydroxylase 2)
- SLC6A4 (solute carrier family 6 member 4)
- RUNX1 (RUNX family transcription factor 1)
- ARFGEF2 (ARF guanine nucleotide exchange factor 2)
- CYBA (cytochrome b-245 alpha chain)
- NF2 (NF2, moesin-ezrin-radixin like (MERLIN) tumor suppressor)
- FGF10 (fibroblast growth factor 10)
- JAK3 (Janus kinase 3)
- GAD2 (glutamate decarboxylase 2)
- PRSS1 (serine protease 1)
- WT1 (WT1 transcription factor)
- UGT1A1 (UDP glucuronosyltransferase family 1 member A1)
- TFAP2A (transcription factor AP-2 alpha)
- SLC6A3 (solute carrier family 6 member 3)
- FAM20C (FAM20C golgi associated secretory pathway kinase)
- ICAM1 (intercellular adhesion molecule 1)
- H19 (H19 imprinted maternally expressed transcript)
- PTGS2 (prostaglandin-endoperoxide synthase 2)
- TNNT2 (troponin T2, cardiac type)
- AMY1A (amylase alpha 1A)
- FGFR3 (fibroblast growth factor receptor 3)
- OTX2 (orthodenticle homeobox 2)
- CYBB (cytochrome b-245 beta chain)
- MTRR (5-methyltetrahydrofolate-homocysteine methyltransferase reductase)
- SGCG (sarcoglycan gamma)
- PDP1 (pyruvate dehydrogenase phosphatase catalytic subunit 1)
- ENO2 (enolase 2)
- TSHB (thyroid stimulating hormone subunit beta)
- FADS3 (fatty acid desaturase 3)
- GSTT1 (glutathione S-transferase theta 1)
- TCN2 (transcobalamin 2)
- RFC1 (replication factor C subunit 1)
- LHCGR (luteinizing hormone/choriogonadotropin receptor)
- SERPINA6 (serpin family A member 6)
- TOR1A (torsin family 1 member A)
- CCM2 (CCM2 scaffold protein)
- HFE (homeostatic iron regulator)
- DLK1 (delta like non-canonical Notch ligand 1)
- F5 (coagulation factor V)
- SDHB (succinate dehydrogenase complex iron sulfur subunit B)
- PAX6 (paired box 6)
- NOS3 (nitric oxide synthase 3)
- HMOX1 (heme oxygenase 1)
- APLN (apelin)
- ASPA (aspartoacylase)
